Organism: Homo sapiens
Source: Harmonizome
Disease- or phenotype-causing gene mutations for heritable human diseases or phenotypes curated from biomedical publications

d-glyceric aciduria: GLYCTK
atelosteogenesis ii: SLC26A2
mitchell-riley syndrome: RFX6
lymphangioleiomyomatosis: TSC1
blau syndrome: NOD2
  An autosomal dominant disease characterized by familial granulomatous arthritis, uveitis and skin granulomas caused_by NOD2/CARD15 mutations. (Human Disease Ontology, DOID_0050678)
fibrodysplasia ossificans progressiva: ACVR1
  .A connective tissue disease that is characterized by progressive ossification of skeletal muscle, fascia, tendons, and ligaments and has_material_basis_in heterozygous mutation in the ACVR1 gene. (Human Disease Ontology, DOID_13374)
tetrasomy 18p: TET18P
malonyl-coa decarboxylase deficiency: MLYCD
porencephaly 2: COL4A2
holoprosencephaly-9: GLI2
beta-2-adrenoreceptor agonist, reduced response to: ADRB2
glutaric acidemia iia: ETFA
mosaic variegated aneuploidy syndrome 1: BUB1B
hepatic lipase deficiency: LIPC
craniofrontonasal dysplasia: EFNB1
  OMIM mapping confirmed by DO. [SN]. (Human Disease Ontology, DOID_14737)
cataract 29, coralliform: CTRCT29
retinitis pigmentosa 19: ABCA4
harp syndrome: PANK2
epidermolytic hyperkeratosis: KRT1, KRT10
  OMIM mapping confirmed by DO. [SN]. (Human Disease Ontology, DOID_4603)
retinitis pigmentosa 60: PRPF6
brugada syndrome 5: SCN1B
cholestasis-lymphedema syndrome: LCS1
{leprosy, susceptiblity to, 6}: LPRS6
encephalopathy, neonatal severe: MECP2
sesame syndrome: KCNJ10
?retinitis pigmentosa 9: RP9
spinocerebellar ataxia 14: PRKCG
hellp syndrome, maternal, of pregnancy: HADHA
?cataract 41: WFS1
?spinocerebellar ataxia 26: EEF2

Collection: OMIM Gene-Disease Associations
